Disease: Charcot-Marie-Tooth disease type 1A
Species: Rattus norvegicus
Database: Alliance of Genome Resources disease annotations
Description: A Charcot-Marie-Tooth disease type 1 that has material basis in duplication of, or mutation in, the gene encoding peripheral myelin protein-22 (PMP22).
Identifier: DOID:0110148
Synonyms: Charcot-Marie-Tooth disease, autosomal dominant, with focally folded myelin sheaths, type 1A; Charcot-Marie-Tooth disease, demyelinating, type 1A; Charcot-Marie-Tooth disease, type 1A, with focally folded myelin sheaths; Charcot Marie Tooth disease, type IA; Charcot Marie Tooth neuropathy, type 1A; CMT1A
Parent terms: is a Charcot-Marie-Tooth disease type 1; is a autosomal dominant disease
Evidence codes: IEA electronic annotation

Associated genes (1):
- Pmp22 (peripheral myelin protein 22): implicated via orthology, IEA based on PMP22 (Hsa), Pmp22 (Mmu)
